Miscellaneous transport and binding events
Homo sapiens, Harmonizome dataset Reactome Pathways 2024

Link: https://reactome.org/PathwayBrowser/#/R-HSA-5223345
Set type: pathway
Association: protein-pathway associations from curated pathways
Measurement: association by literature curation

Genes (26):
- MRS2 (magnesium transporter MRS2)
- ANKH (ANKH inorganic pyrophosphate transport regulator)
- CTNS (cystinosin, lysosomal cystine transporter)
- NIPA2 (NIPA magnesium transporter 2)
- MAGT1 (magnesium transporter 1)
- DMTN (dematin actin binding protein)
- LRRC8B (leucine rich repeat containing 8 VRAC subunit B)
- ADD1 (adducin 1)
- LRRC8A (leucine rich repeat containing 8 VRAC subunit A)
- MMGT1 (membrane magnesium transporter 1)
- CSN3 (casein kappa)
- CSN1S1 (casein alpha s1)
- NIPAL4 (NIPA like domain containing 4)
- AZGP1 (alpha-2-glycoprotein 1, zinc-binding)
- NIPAL2 (NIPA like domain containing 2)
- NIPAL3 (NIPA like domain containing 3)
- TUSC3 (tumor suppressor candidate 3)
- SLC66A1 (solute carrier family 66 member 1)
- LRRC8D (leucine rich repeat containing 8 VRAC subunit D)
- NIPAL1 (NIPA like domain containing 1)
- ADD3 (adducin 3)
- LRRC8C (leucine rich repeat containing 8 VRAC subunit C)
- NIPA1 (NIPA magnesium transporter 1)
- ADD2 (adducin 2)
- PIP (prolactin induced protein)
- LRRC8E (leucine rich repeat containing 8 VRAC subunit E)
